PHOX2A (paired like homeobox 2A)
Homo sapiens, ChEA3, Enrichr query co-occurrence library

Content: the 300 genes that most often appear with the factor in gene lists submitted for enrichment analysis

Co-occurring genes (294):
CACNA1A, TINAGL1, EGR1, PHOX2B, SLC6A2, BHLHE40, FOXC2, AURKB, NCOA3, GBX2, FOS, EN2, POU3F3, CELSR1, PTP4A3, HAND2, OSER1, PAX6, PXDN, HOXB2, SOCS3, NPPC, TBX3, ATF3, LMX1B,
NGFR, FOXA2, CDK5R2, LBX1, LRIG1, OTX2, PITX2, HOOK2, DLEC1, TBX2, ONECUT2, NR5A1, DLK1, MRTFA, SFRP1, LGALSL, JUNB, FOXB1, HHAT, NEUROG1, EGR3, EFNA2, GATA3, LHFPL3, NR2F2,
EGR2, PRPH, MSX1, FZD9, MMP25, MEIS1, LPAR1, GATA2, SOX9, INSM1, TBX15, CDX2, ASCL2, SOX11, PLPPR3, SOX1, MSX2, CXCL10, FOXD3, FANCA, EEF1A2, MAFB, DPYSL2, DDR2, ALX4,
JUN, FOXC1, GFI1, GATA4, ADRA2A, CREB3L1, POU3F2, ONECUT1, SOX3, POU3F1, FOXA1, NEFM, NFATC1, WNT6, EN1, TLX3, DLX2, SFRP2, PDGFRA, WT1, PCDH8, KLF4, SOX21, CRABP1, KRT19,
CEBPB, SOX2, VGF, CEBPA, BARHL2, TWIST1, PITX1, EVX1, C1QTNF1, PAX7, BARX1, TGFBI, GATA6, SOX17, NR2F1, PAX2, HOXA5, TFAP2A, FEV, PPARG, CCND1, GDF15, LEF1, LMX1A, JPH3,
HOXB3, HOXB8, PROX1, LOXL2, PAX5, TAL1, FOXQ1, MYC, GATD3, CRMP1, HOXC6, TBX1, PAX3, NR5A2, S100G, RET, CSTB, ASCL1, CASZ1, CLDN3, NPTX2, CXCL12, PAX9, DLX5, PRDM1,
ALX3, HOOK1, CHEK2, MNX1, IRF1, INA, COLEC11, CHD6, MYOD1, CDKN1C, KLF2, ZBTB16, TBXT, TFAP2B, HECA, UNCX, SOX7, HOXD10, NEUROD1, MECOM, ATP2A3, CEBPD, RARA, CCN1, ALX1,
EPAS1, BMP2, NR4A2, POU4F2, ACTA1, FOXF2, GFRA1, MEIS2, VSIG2, HOXB5, ISL1, NEFL, CYP1B1, CDKN1A, NFATC4, LHX2, ADM, DUSP6, HIC1, KLF5, HOXD9, HOXD13, TLX2, IRX3, ZIC1,
HOXB7, FST, GDNF, HOXC13, ID1, EMX1, MLF2, COL1A1, NTN1, LHX1, C1QL1, IRX1, RUNX1, BDNF, REXO2, ALDH1A2, FOXG1, KCNMA1, IGF2, HAND1, HNF1B, SIX1, POU4F1, HOXC8, BCL3,
EBF1, GADD45G, SMIM29, TFAP2C, DLX6, EOMES, NR4A1, FGFR1, POU4F3, BARHL1, LHX5, HOXD8, PDHX, DDIT4, SLC16A3, ID4, WNT5A, SIX3, HOXA7, PAX8, HSPB1, EBF3, NEFH, IGFBP3, HOXB6,
HOXB9, LTBP3, SOAT2, PRKRA, IGFBP2, HOXA2, NOL3, MAFF, THBS1, STMN2, TCF21, IRX2, FOXD1, SLC18A3, KAZALD1, LHX9, MOCOS, HMX1, GSX1, TBX20, BMP4, LGALS1, ADCYAP1, FOXF1, EPHA2,
TWIST2, PRRX1, SNAI1, SOX18, CCND2, ETS1, ROBO3, HOXC4, CYP26A1, FLNC, SATB2, VIM, NOTCH1, OLFM1, TBR1, PHLDA2, MYB, NEUROG3, OTX1
